ZFP37 (ZFP37 zinc finger protein)
Homo sapiens, ChEA3 tissue library, innate immunity

Content: genes co-expressed with the factor in samples of this tissue

Co-expressed genes (300):
PALS2 ABCB11 TACR1 USP17L7 PFN1P3 RPEL1 KLHL31 EVX2 CTD-3233P19.8 ZNF807P HMGB1P9 H1-9P ACTG1P22 RP11-147L13.7 RP11-763B22.7 AC002519.6 BMS1P16 RP11-60E8.3 DEFB135 RP11-98D18.7 RPEP4 RP11-645C24.6 SUSD5 CTD-2036J7.1 RP11-1023L17.1
RPL7AP2 RP11-391L3.5 MT1P3 AC005776.1 USP17L23 RP11-793H4.1 RP11-1212A22.7 UGT2B7 EIF3LP2 AC074338.4 AC098831.4 SHISA8 ZNF587P1 RPS4XP9 RP11-67P15.1 RP11-193H5.8 OACYLP RP11-342M3.2 HSFY1 FRMPD3 PCDHGA7 SGCA PRMT8 SPAAR RP11-190C22.1
RP3-370M22.8 AC002075.4 GRM7 P2RX5 JMJD7-PLA2G4B RP11-111F5.2 RP3-399J4.4 IFNWP2 RPL23AP3 FBXL4 AC108938.5 POU5F2 SSPN SCML4 RP11-295B17.6 IGHV3-53 MESP1 RPL12P29 FAM163A CCDC141 DHFR2 B3GLCT TEKT3 LMNTD1 SLC4A9
RP11-539G18.1 ZNF813 HMCN2 DAAM2 PLGLB2 CTD-3145H4.1 TNPO1P1 BRI3BPP1 AKR1B10P2 RP11-420K14.6 MIA2 UGT1A7 ZNF415 SDR16C6P BEND7 RPL5P3 NTN5 RP11-311P8.2 PNLIPP1 COL9A1 WSCD2 ZNF75D ITPRID1 RP11-367G18.2 CD79B
TMEM210 AKAP19 TRIM60P18 RAB36 KATNB1 AC019109.1 SYNDIG1 TMSB10P1 DYNC1I1 ZNF454 SELE FGF22 FTLP6 EFHC2 RC3H2 AC013474.4 SSX5 RP3-393P12.1 RPL21P33 RPL21P39 SHC1P2 DUX4L37 NPM1P34 YBX1P10 COL9A3
CROCCP2 IGHG1 CCDC73 RPL21P122 USP26 RPL9P7 CCDC192 RHOXF2 CSPG4P12 SLC41A3 INSC RP11-318G8.2 USP17L2 AC107081.1 SLC1A1 LRRTM4 RIMKLA ULK4P2 GPR18 KCND3 EPB41L4A RP13-93L13.2 RPL23AP2 IGHV1-24 RP11-313J2.1
AC009487.6 RPL7AP30 GNAL TTC27 FBXO40 TSSK3 DUX4L50 C1orf210 TLE2 CNTNAP3 RP11-365F18.3 RALGAPA1 NPHP1 CLDN10 KCTD1 AC063976.7 SLC38A3 ZNF662 MAP3K7 IMPG2 AC009967.3 FAM13C PPIL6 RP11-687F6.4 DPH6
MORC2 TMEM239 RPL7P44 WDR6 FAM184B RPS11P5 ERMARD DMGDH CYP8B1 TMEM154 RP11-219A15.1 CTSLP2 ASMT TMPRSS11BNL RP11-566K19.12 FTLP10 INTS3 DCAF5 ZNF570 BARX2 MACROD2 PDK2 FBXL20 TSSK2 TNFRSF13C
ELOVL2 LYPD6B EEF1A1P3 SLC22A9 IGHVII-23-1 RP11-44M6.3 LBH NRXN3 ELMOD3 ZNF215 NR2C1 SLC25A26 CPB1 CDC37L1 PLGLB1 CHIAP2 DNAH7 TLR9 DDX25 RP11-692N5.2 RAD52 METTL2A FAM117B CNPY4 DNAH10OS
ZFAND1 SNX31 CTSE C1QTNF6 PRPF40B RP11-1305N21.3 SLC35C1 KIAA1755 RPL10P3 LRRC37BP1 ZNF433 HTR3B NIPSNAP3B CFAP300 EDRF1 NPC1L1 TAS2R4 STX7 PHKB AC006386.1 AC012005.1 UBE2Q2P2 S100PBP BHMT2 ADAMTSL2
RP11-680E19.1 DCHS2 GLT8D2 ST6GAL1 RP11-382D8.5 RP5-1000K24.2 CELA3B WNK4 CCDC74A ABHD12B RPAIN RP11-351I24.3 AGBL1 AP1G2 PTK2 RPL21P7 CCDC81 PCDHB16 RP11-889L3.1 ZNF441 ZNF84 PFN1P8 RP11-927P21.7 SIPA1L3 ADH6
DYNC2LI1 RGPD2 KLHL28 CDH8 CNTNAP3B DENND6A PRKCE CEP19 RP4-635E18.9 GAGE1 CLCN6 SCAI UNGP1 DGCR2 BP-21201H5.1 FAM161A ZFR2 ACYP1 COA5 ZNF568 AL049794.1 ING4 TLCD4 GPR137C RBM20
